Gene set: GRANISETRON
Species: Homo sapiens
Database: Harmonizome dataset DGIdb Drug Targets 2026
Link: https://dgidb.org/results?searchType=drug&searchTerms=GRANISETRON
Set type: drug
Association: protein-drug associations by data aggregation and curation
Measurement: association by data aggregation

Genes (10):
NOS1AP, HTR3A, HTR3D, HTR3E, HTR3C, CYP1A1, HTR3B, CYP3A5, CYP2D6, TP53
